ATP-dependent chromatin remodeler activity
Candida dubliniensis CD36, Gene Ontology annotations

An activity, driven by ATP hydrolysis, that modulates the contacts between histones and DNA, resulting in a change in chromosome architecture within the nucleosomal array, leading to chromatin remodeling.

Identifier: GO:0140658
Synonyms: ATP hydrolysis-dependent chromatin remodeler activity; ATP-dependent chromatin remodeller activity; ATPase-dependent chromatin remodeler activity
Parent terms: is a ATP-dependent activity, acting on DNA
Child terms with annotated genes: ATP-dependent histone chaperone activity (3); histone octamer slider activity (1)
Aspect: molecular function
Evidence codes: IEA electronic annotation

Genes annotated directly: enables, IEA (13):
- CD36_06840 (chromatin-remodeling ATPase)
- CD36_19100 (DNA-binding ATPase)
- CD36_30090 (chromatin-remodeling ATPase)
- CD36_33570 (DNA-dependent ATPase)
- CD36_40520 (translocase)
- CD36_81240 (putative ATPase)
- CD36_81680 (uncharacterized protein)
- ISW2 (DNA translocase)
- RAD16 (DNA repair protein)
- RAD5 (DNA helicase)
- RAD54 (DNA-dependent ATPase)
- RDH54 (DNA-dependent ATPase)
- SWR1 (chromatin-remodeling protein)

Further genes annotated to more specific terms (4):
- CD36_54260 (uncharacterized protein)
- CD36_82450 (RSC chromatin remodeling complex ATPase subunit)
- CD36_61980 (uncharacterized protein)
- CD36_19340 (uncharacterized protein)
